Organism: Mus musculus
Source: MSigDB 2026.2.Mm, Mammalian Phenotype Ontology

Members (13):
C9orf72 Cisd2 Ache Nadsyn1 Pnck Cdh26 Pitx3 Zscan10 Hopx Eya3 Kl Plcb2 Col6a1

Set: MP_DECREASED_TIDAL_VOLUME
less than the normal volume of air inspired or expired during each normal respiratory cycle
Exact source: MP:0005586
